# mitochondrial electron transport, NADH to ubiquinone

Organism: Schizosaccharomyces pombe
Source: Gene Ontology annotations
Aspect: biological process
Evidence codes: IC inferred by curator; ISO sequence orthology

The transfer of electrons from NADH to ubiquinone that occurs during oxidative phosphorylation.

Genes annotated directly (2):
- nde1 (NADH dehydrogenase): involved in, IC
- ndi1 (NADH dehydrogenase): involved in, ISO

Identifier: GO:0006120
Synonyms: oxidative phosphorylation, NADH to ubiquinone
Parent terms: is a aerobic electron transport chain; part of mitochondrial ATP synthesis coupled electron transport
